Organism: Homo sapiens
Source: Harmonizome dataset Reactome Pathways 2024
Set type: pathway
Association: protein-pathway associations from curated pathways
Measurement: association by literature curation

Genes (141):
- PCNT (pericentrin)
- CFTR (CF transmembrane conductance regulator)
- UVRAG (UV radiation resistance associated)
- MTMR3 (myotubularin related protein 3)
- TUBB2B (tubulin beta 2B class IIb)
- ATM (ATM serine/threonine kinase)
- RRAGA (Ras related GTP binding A)
- ATG14 (autophagy related 14)
- DYNLL2 (dynein light chain LC8-type 2)
- PGAM5 (PGAM family member 5, mitochondrial serine/threonine protein phosphatase)
- OPTN (optineurin)
- MTMR14 (myotubularin related protein 14)
- IFT88 (intraflagellar transport 88)
- ARL13B (ARF like GTPase 13B)
- CHMP4A (charged multivesicular body protein 4A)
- MTERF3 (mitochondrial transcription termination factor 3)
- TOMM22 (translocase of outer mitochondrial membrane 22)
- GABARAP (GABA type A receptor-associated protein)
- PRKAB1 (protein kinase AMP-activated non-catalytic subunit beta 1)
- CSNK2A1 (casein kinase 2 alpha 1)
- CHMP4B (charged multivesicular body protein 4B)
- BECN1 (beclin 1)
- TSC1 (TSC complex subunit 1)
- DYNC1I1 (dynein cytoplasmic 1 intermediate chain 1)
- HSPA8 (heat shock protein family A (Hsp70) member 8)
- PRKAB2 (protein kinase AMP-activated non-catalytic subunit beta 2)
- TUBB8 (tubulin beta 8 class VIII)
- TUBA1C (tubulin alpha 1c)
- TUBB2A (tubulin beta 2A class IIa)
- ATG4B (autophagy related 4B cysteine peptidase)
- RRAGC (Ras related GTP binding C)
- RB1CC1 (RB1 inducible coiled-coil 1)
- USP30 (ubiquitin specific peptidase 30)
- ATG5 (autophagy related 5)
- UBB (ubiquitin B)
- VDAC1 (voltage dependent anion channel 1)
- VDAC2 (voltage dependent anion channel 2)
- VIM (vimentin)
- DYNC1H1 (dynein cytoplasmic 1 heavy chain 1)
- TUBA8 (tubulin alpha 8)
- VDAC3 (voltage dependent anion channel 3)
- ATG13 (autophagy related 13)
- ATG9B (autophagy related 9B)
- ATG3 (autophagy related 3)
- TOMM70 (translocase of outer mitochondrial membrane 70)
- TOMM40 (translocase of outer mitochondrial membrane 40)
- SQSTM1 (sequestosome 1)
- TUBA3E (tubulin alpha 3e)
- WIPI1 (WD repeat domain, phosphoinositide interacting 1)
- ULK1 (unc-51 like autophagy activating kinase 1)
- ATG101 (autophagy related 101)
- ATG12 (autophagy related 12)
- SLC38A9 (solute carrier family 38 member 9)
- MFN1 (mitofusin 1)
- PLIN2 (perilipin 2)
- PIK3C3 (phosphatidylinositol 3-kinase catalytic subunit type 3)
- TOMM7 (translocase of outer mitochondrial membrane 7)
- PRKN (parkin RBR E3 ubiquitin protein ligase)
- CHMP3 (charged multivesicular body protein 3)
- SRC (SRC proto-oncogene, non-receptor tyrosine kinase)
- GABARAPL2 (GABA type A receptor associated protein like 2)
- PEX5 (peroxisomal biogenesis factor 5)
- TUBB6 (tubulin beta 6 class V)
- PRKAG3 (protein kinase AMP-activated non-catalytic subunit gamma 3)
- UBE2N (ubiquitin conjugating enzyme E2 N)
- PARK7 (Parkinsonism associated deglycase)
- PLIN3 (perilipin 3)
- TBK1 (TANK binding kinase 1)
- PRKAG1 (protein kinase AMP-activated non-catalytic subunit gamma 1)
- TUBB8B (tubulin beta 8B)
- UBA52 (ubiquitin A-52 residue ribosomal protein fusion product 1)
- MAP1LC3C (microtubule associated protein 1 light chain 3 gamma)
- DYNC1I2 (dynein cytoplasmic 1 intermediate chain 2)
- CHMP4C (charged multivesicular body protein 4C)
- TUBB1 (tubulin beta 1 class VI)
- RRAGB (Ras related GTP binding B)
- RPS27A (ribosomal protein S27a)
- TOMM6 (translocase of outer mitochondrial membrane 6)
- FUNDC1 (FUN14 domain containing 1)
- UBE2V1 (ubiquitin conjugating enzyme E2 V1)
- AMBRA1 (autophagy and beclin 1 regulator 1)
- PIK3R4 (phosphoinositide-3-kinase regulatory subunit 4)
- LAMTOR1 (late endosomal/lysosomal adaptor, MAPK and MTOR activator 1)
- MAP1LC3B (microtubule associated protein 1 light chain 3 beta)
- TUBA3C (tubulin alpha 3c)
- CSNK2A2 (casein kinase 2 alpha 2)
- TUBB4A (tubulin beta 4A class IVa)
- PRKAG2 (protein kinase AMP-activated non-catalytic subunit gamma 2)
- CHMP7 (charged multivesicular body protein 7)
- TUBB3 (tubulin beta 3 class III)
- NBR1 (NBR1 autophagy cargo receptor)
- TUBB4B (tubulin beta 4B class IVb)
- PRKAA1 (protein kinase AMP-activated catalytic subunit alpha 1)
- HDAC6 (histone deacetylase 6)
- CHMP6 (charged multivesicular body protein 6)
- TOMM20 (translocase of outer mitochondrial membrane 20)
- LAMTOR2 (late endosomal/lysosomal adaptor, MAPK and MTOR activator 2)
- PINK1 (PTEN induced kinase 1)
- UBE2L3 (ubiquitin conjugating enzyme E2 L3)
- UBE2D2 (ubiquitin conjugating enzyme E2 D2)
- CHMP2B (charged multivesicular body protein 2B)
- UBC (ubiquitin C)
- CSNK2B (casein kinase 2 beta)
- TUBA4B (tubulin alpha 4b)
- CETN1 (centrin 1)
- ATG7 (autophagy related 7)
- ATG4C (autophagy related 4C cysteine peptidase)
- HSF1 (heat shock transcription factor 1)
- LAMTOR4 (late endosomal/lysosomal adaptor, MAPK and MTOR activator 4)
- LAMTOR3 (late endosomal/lysosomal adaptor, MAPK and MTOR activator 3)
- ATG4D (autophagy related 4D cysteine peptidase)
- UBE2D3 (ubiquitin conjugating enzyme E2 D3)
- WDR45B (WD repeat domain 45B)
- ATG4A (autophagy related 4A cysteine peptidase)
- DYNC1LI2 (dynein cytoplasmic 1 light intermediate chain 2)
- RPTOR (regulatory associated protein of MTOR complex 1)
- VCP (valosin containing protein)
- TUBA1B (tubulin alpha 1b)
- MFN2 (mitofusin 2)
- MLST8 (MTOR associated protein MLST8)
- TUBA4A (tubulin alpha 4a)
- WIPI2 (WD repeat domain, phosphoinositide interacting 2)
- PRKAA2 (protein kinase AMP-activated catalytic subunit alpha 2)
- ATG9A (autophagy related 9A)
- DYNLL1 (dynein light chain LC8-type 1)
- TUBA1A (tubulin alpha 1a)
- LAMTOR5 (late endosomal/lysosomal adaptor, MAPK and MTOR activator 5)
- ATG10 (autophagy related 10)
- GABARAPL1 (GABA type A receptor associated protein like 1)
- ATG16L1 (autophagy related 16 like 1)
- MAP1LC3A (microtubule associated protein 1 light chain 3 alpha)
- RRAGD (Ras related GTP binding D)
- RHEB (Ras homolog, mTORC1 binding)
- TSC2 (TSC complex subunit 2)
- TOMM5 (translocase of outer mitochondrial membrane 5)
- CHMP2A (charged multivesicular body protein 2A)
- DYNC1LI1 (dynein cytoplasmic 1 light intermediate chain 1)
- MTOR (mechanistic target of rapamycin kinase)
- HSP90AA1 (heat shock protein 90 alpha family class A member 1)
- WDR45 (WD repeat domain 45)
- TUBAL3 (tubulin alpha like 3)

Set: Macroautophagy
The major inducible pathway for the general turnover of cytoplasmic constituents in eukaryotic cells, it is also responsible for the degradation of active cytoplasmic enzymes and organelles during nutrient starvation. Macroautophagy involves the formation of double-membrane-bounded autophagosomes which enclose the cytoplasmic constituent targeted for degradation in a membrane-bounded structure, which then fuse with the lysosome (or vacuole) releasing a single-membrane-bounded autophagic bodies which are then degraded within the lysosome (or vacuole). Though once thought to be a purely non-selective process, it appears that some types of macroautophagy, e.g. macropexophagy, macromitophagy, may involve selective targeting of the targets to be degraded. (Gene Ontology, GO_0016236)
Link: https://reactome.org/PathwayBrowser/#/R-HSA-1632852
